Curated Gene Ontology annotations of one organism
Evidence codes: ISS sequence or structural similarity

clathrin-dependent endocytosis of virus by host cell (biological process, GO:0075512)
- env (Envelope glycoprotein gp160): involved in, ISS

fusion of virus membrane with host plasma membrane (biological process, GO:0019064)
- env: involved in, ISS

viral protein processing (biological process, GO:0019082)
- env: involved in, ISS

virion attachment to host cell (biological process, GO:0019062)
- env: involved in, ISS

host cell plasma membrane (cellular component, GO:0020002)
- env: located in, ISS
- gag (Gag polyprotein): located in, ISS

virion membrane (cellular component, GO:0055036)
- gag: located in, ISS

Organism: HIV-1 N_YBF106
